# Postoperative Complications

Organism: Homo sapiens
Source: DisGeNET, curated associations
Class: Pathologic Function

Associated genes (4):
- BCHE (butyrylcholinesterase): score 0.30; CTD; 1 papers
- F7 (coagulation factor VII): score 0.30; CTD; 1 papers
- NPPB (natriuretic peptide B): score 0.30; CTD; 1 papers
- POMC (proopiomelanocortin): score 0.30; CTD; 1 papers

UMLS: C0032787
